Organism: Homo sapiens
Source: MSigDB 2026.2.Hs, Human Phenotype Ontology

Members (12):
AARS2, ATXN1, HTT, KCNQ2, KCNT2, NEXMIF, NGLY1, PNKD, PRRT2, SCN2A, SLC2A3, SYNJ1

Set: HP_STARING_GAZE
Staring gaze. An abnormality in which the eyes are held permanently wide open. [PMID:22675666]
Exact source: HP:0025401
